Organism: Danio rerio
Source: ZFIN single-gene phenotypes, by affected structure or process
Aspect: zebrafish anatomy

Genes whose perturbation gives this phenotype (2):
- clcn7 (Cl-/H+ antiporter 7): (decreased amount) AB + MO1-clcn7 ZDB-PUB-190315-5
- sp7 (Sp7 transcription factor): (shape) sp7<hu2790/hu2790>; zf259Tg ZDB-PUB-180208-3

Phenotype: odontoblast
Skeletogenic cell that  secretes dentine matrix, is derived from the tooth pulp.
Identifier: ZFA:0009029
Synonyms: odontoblasts
Parent terms: is a anatomical entity; is a cell; part of tooth pulp
